Compound: ISOCONAZOLE
Species: Homo sapiens
Database: Probes & Drugs

Targets (12):
- CYP2C9 (cytochrome P450 family 2 subfamily C member 9): biochemical pActivity 6.4
- CYP2C19 (cytochrome P450 family 2 subfamily C member 19): biochemical pActivity 7.1
- RORC (RAR related orphan receptor C): biochemical pActivity 5.48
- HIF1A (hypoxia inducible factor 1 subunit alpha): biochemical pActivity 5.4
- LMNA (lamin A/C): biochemical pActivity 4.9
- USP2 (ubiquitin specific peptidase 2): biochemical pActivity 4.9
- CYP2D6 (cytochrome P450 family 2 subfamily D member 6 (gene/pseudogene)): biochemical pActivity 5.2
- TSHR (thyroid stimulating hormone receptor): biochemical pActivity 4.8
- CYP1A2 (cytochrome P450 family 1 subfamily A member 2): biochemical pActivity 6.6
- MEN1 (menin 1): biochemical pActivity 5.65
- KMT2A (lysine methyltransferase 2A): biochemical pActivity 5.65
- CYP3A4 (cytochrome P450 family 3 subfamily A member 4): biochemical pActivity 6.4
